Organism: Pseudomonas aeruginosa PAO1
Source: Gene Ontology annotations
Aspect: biological process
Evidence codes: IBA biological aspect of ancestor; IEA electronic annotation

Genes annotated directly (4):
- PA3538 (ABC transporter ATP-binding protein): involved in, IEA
- PA5248 (hypothetical protein): involved in, IEA; IBA
- PA3963 (transporter): involved in, IEA
- PA0809 (divalent metal cation transporter MntH): involved in, IBA

Further genes annotated to more specific terms (2):
ccmA, PA4358

GO term: iron ion transmembrane transport
A process in which an iron ion is transported from one side of a membrane to the other by means of some agent such as a transporter or pore.
Identifier: GO:0034755
Synonyms: iron ion membrane transport; transmembrane iron transport
Parent terms: is a iron ion transport; is a monoatomic cation transmembrane transport
Child terms with annotated genes: heme transmembrane transport (1); iron ion import across plasma membrane (1)
